Gene list: lpxn
Species: Homo sapiens
Database: Harmonizome dataset GeneRIF Biological Term Annotations
Description: leupaxin. The product encoded by this gene is preferentially expressed in hematopoietic cells and belongs to the paxillin protein family. Similar to other members of this focal-adhesion-associated adaptor-protein family, it has four leucine-rich LD-motifs in the N-terminus and four LIM domains in the C-terminus. It may function in cell type-specific signaling by associating with PYK2, a member of focal adhesion kinase family. As a substrate for a tyrosine kinase in lymphoid cells, this protein may also function in, and be regulated by, tyrosine kinase activity. Alternative splicing results in multiple transcript variants encoding distinct isoforms.[provided by RefSeq, Jan 2009] (NCBI Entrez Gene Database, 9404)
Set type: biological term
Association: gene-biological term associations from literature-supported statements describing functions of genes
Measurement: association by literature curation

Genes (4):
CSK, LPXN, PTK2B, PTPN12
